Organism: Homo sapiens
Source: miEAA, NPInter precursor

microRNAs (3):
- hsa-mir-181c
- hsa-mir-181d
- hsa-mir-222

microRNA set: NONHSAG003394
